Gene list: Biotin/lipoyl attachment
Species: Homo sapiens
Database: Harmonizome dataset InterPro Predicted Protein Domain Annotations
Link: https://www.ebi.ac.uk/interpro/entry/IPR000089
Set type: protein domain
Association: protein-protein domain associations by sequence similarity to domain signatures
Measurement: association by computational motif search

Genes (9):
ACACA, DBT, DLAT, DLST, ACACB, PDHX, PC, MCCC1, PCCA
